Organism: Homo sapiens
Source: Harmonizome dataset HPO Gene-Disease Associations
Set type: phenotype
Association: gene-phenotype associations by mapping disease genes to disease phenotypes
Measurement: association by data aggregation

Genes (139):
ABCC6, ACVRL1, ADA2, ADAM17, AGGF1, AKT1, ALDOB, ALPL, APC, APP, ARHGAP31, ARVCF, ATOH7, ATP7A, BEST1, BMPR1A, C4A, CAPN5, CBS, CISD2, COL4A1, COL4A2, COMT, CPT2, CST3,
CTC1, CTLA4, CTNNB1, CYP7B1, DNM2, DOCK6, DOCK8, ENG, EOGT, EPCAM, F10, F13A1, F2, F5, F7, F8, F9, FAH, FGA, FGB, FGG, FN1, FZD4, GATA2, GBA1,
GCDH, GDF2, GFI1B, GGCX, GNAQ, GP1BB, GREM1, HIRA, HLA-B, HLA-DPB1, HPGD, HPS1, HSD3B7, IKBKG, IL10, IL10RA, IL12RB2, IL23R, ITGA2B, ITGB3, IVD, JAK2, KIF1B, KIT, KLLN,
KRAS, KRIT1, LBR, LRP5, LRRFIP2, LYST, MEFV, MLH1, MLH3, MMUT, MPL, MSH2, MSH6, MVK, MYD88, MYH9, NOD2, NOTCH1, NOTCH3, PCCA, PCCB, PDCD10, PDGFRA, PIK3CA, PLAU,
PLOD1, PMS1, PMS2, PRKCSH, PROC, PRTN3, PTEN, PTPN22, RB1, RBPJ, RET, RHBDF2, SDHA, SDHB, SDHC, SDHD, SEC63, SERPINF2, SH2B3, SLCO2A1, SMAD4, SNAP29, STAT4, STK11, TBX1,
TEK, TET2, TGFBR2, TLR4, TNXB, TREX1, TSC1, TSC2, UFD1, VHL, VWF, WAS, WFS1, WIPF1

Gene list: abnormality of blood circulation
An abnormality of blood circulation. (Human Phenotype Ontology, HP_0011028)
Link: http://compbio.charite.de/hpoweb/showterm?id=HP:0011028
